Organism: Homo sapiens
Source: Enrichr library Rare Diseases AutoRIF ARCHS4 Predictions
Set type: genes associated with a disease
Resource: https://amp.pharm.mssm.edu/geneshot/

Genes (200):
ACOT11, ADAM32, ADAMTSL3, ADGB, AGBL2, AGO3, AL023806.1, AP002962.1, AP4S1, ARHGAP28, ARMC3, ASB3, ASPA, ASTN2, ATP9B, BLOC1S6, C1orf87, C2orf81, C4orf36, CC2D2A, CCDC122, CCDC125, CCDC146, CCDC169, CCDC30,
CCDC40, CCDC60, CDHR3, CDKL5, CEP112, CEP126, CFAP157, CFAP206, CFAP221, CFAP263, CFAP43, CFAP45, CFAP46, CFAP52, CFAP54, CFAP65, CFAP69, CFAP70, CFAP74, CFAP91, CHST6, CIBAR2, CLN5, CLXN, CYB5R5,
CYSLTR1, DCDC1, DMAC2L, DNAAF1, DNAH10, DNAH11, DNAH12, DNAH2, DNAH3, DNAH5, DNAH6, DNAH7, DNAH9, DNAI1, DNAL1, DNALI1, DRC1, DRC3, DRC7, DRC8, DRC9, ECT2L, EFCAB12, EFCAB6, EFHC1,
EPB41L4A, EPPIN, ERVW-1, FAM221A, FAM227A, FAM228B, FAM241A, FAM47E, FAM81B, FANK1, FBXO15, FHAD1, FRK, FSIP2, FTO, FYB2, GOLGA2P5, GSTO2, HELB, HNRNPA1P54, HTN1, HYDIN, IFT172, IFT22, IFT81,
IL5RA, INO80C, INTU, KCNE4, KCNV1, KIAA1328, KIAA2012, LDLRAD1, LRRC71, LRRC74B, LRTOMT, MBD5, MCF2L2, MEIOC, MIPOL1, MORN3, MPV17L, MTRFR, MYCBPAP, NEDD4, NEK10, NOPCHAP1, NPHP1, NWD1, NXNL2,
ODAD2, ODF2L, OLA1P3, PAAF1, PCDHA4, PDE6A, PGM5P2, PLEKHA5, PPIL6, RASEF, REXO1L1P, RP11-124L9.2, RP11-153M7.3, RP11-307A17.2, RP11-455G16.1, RP5-1000K24.2, RPAP2, RPS6KA5, RSPH1, RSPH10B, RSPH10B2, SANBR, SAXO2, SFT2D2, SHISA9,
SLC14A2, SLC27A5, SLC35E3, SNTN, SPAG17, SPAG6, SPATA17, SPATA6L, SPEF2, SRD5A1, STK33, TCF23, TCTN1, TCTN2, TEX9, TIGD1, TIPE1, TMEM182, TMEM212, TMEM231, TMEM232, TMEM45A, TMEM67, TOGARAM2, TPH2,
TSPAN19, TTC21A, TTC7B, TTLL9, UGGT2, VWA3B, WTIP, XPNPEP3, XRCC2, ZBBX, ZBTB8B, ZC3H11D, ZDHHC15, ZNF26, ZNF37A, ZNF382, ZNF445, ZNF471, ZNF519, ZNF621, ZNF670-ZNF695, ZNF793, ZNF8, ZNF891, ZSCAN30

Gene set: Orofaciodigital syndrome 1
